Gene set: alkaloid biosynthesis ii
Species: Homo sapiens
Database: Harmonizome dataset KEGG Pathways
Set type: pathway
Association: protein-pathway associations from curated pathways
Measurement: association by literature curation

Genes (14):
AADAC AOC2 AOC3 CES1 DDHD1 ESCO1 ESCO2 LIPA NAA80 PLA1A PNPLA3 PPME1 PRDX6 SH3GLB1
